microRNA set: Txnl1
Species: Mus musculus
Database: miEAA, miRTarBase mature

microRNAs (2):
- mmu-miR-24-3p
- mmu-miR-34b-5p
